abnormal spleen red pulp morphology
Mus musculus (genes given as human orthologs), Harmonizome dataset MPO Gene-Phenotype Associations

any structural anomaly of the parenchymatous tissue network of the spleen that consists of loose plates or cords (sinuses) infiltrated with red blood cells where most of the blood filtration occurs and degenerate erythrocytes are removed from the circulation (Mammalian Phenotype Ontology, MP_0002356)

Link: http://www.informatics.jax.org/searches/Phat.cgi?id=MP:0002356
Set type: phenotype
Association: gene-phenotype associations from phenotyping studies of knockout mice
Measurement: association by various assays depending on phenotype

Genes (89):
- ABCC10 (ATP binding cassette subfamily C member 10)
- ABCC4 (ATP binding cassette subfamily C member 4 (PEL blood group))
- AHR (aryl hydrocarbon receptor)
- AKAP12 (A-kinase anchoring protein 12)
- ALOX15 (arachidonate 15-lipoxygenase)
- APCS (amyloid P component, serum)
- ASL (argininosuccinate lyase)
- ASXL1 (ASXL transcriptional regulator 1)
- B3GNT5 (UDP-GlcNAc:betaGal beta-1,3-N-acetylglucosaminyltransferase 5)
- BCL2 (BCL2 apoptosis regulator)
- BCL3 (BCL3 transcription coactivator)
- BNIP3L (BCL2 interacting protein 3 like)
- CACNA1A (calcium voltage-gated channel subunit alpha1 A)
- CBL (Cbl proto-oncogene)
- CCNE1 (cyclin E1)
- CCR7 (C-C motif chemokine receptor 7)
- CD200 (CD200 molecule)
- CDK6 (cyclin dependent kinase 6)
- CDKN2A (cyclin dependent kinase inhibitor 2A)
- CEBPB (CCAAT enhancer binding protein beta)
- CHD2 (chromodomain helicase DNA binding protein 2)
- COL10A1 (collagen type X alpha 1 chain)
- COMMD3-BMI1 (COMMD3-BMI1 readthrough)
- CSF1 (colony stimulating factor 1)
- DCC (DCC netrin 1 receptor)
- DKC1 (dyskerin pseudouridine synthase 1)
- EPB41 (erythrocyte membrane protein band 4.1)
- ETS1 (ETS proto-oncogene 1, transcription factor)
- FADS2 (fatty acid desaturase 2)
- FLT3 (fms related receptor tyrosine kinase 3)
- FOXP3 (forkhead box P3)
- FZD9 (frizzled class receptor 9)
- GATA1 (GATA binding protein 1)
- GDNF (glial cell derived neurotrophic factor)
- GGT1 (gamma-glutamyltransferase 1)
- GSTK1 (glutathione S-transferase kappa 1)
- HK1 (hexokinase 1)
- IFNG (interferon gamma)
- IKZF1 (IKAROS family zinc finger 1)
- IL10 (interleukin 10)
- IL2 (interleukin 2)
- IRF8 (interferon regulatory factor 8)
- ITGB2 (integrin subunit beta 2)
- JAK2 (Janus kinase 2)
- LAMP2 (lysosome associated membrane protein 2)
- LTB (lymphotoxin beta)
- LYN (LYN proto-oncogene, Src family tyrosine kinase)
- MAN2B1 (mannosidase alpha class 2B member 1)
- MITF (melanocyte inducing transcription factor)
- MPIG6B (megakaryocyte and platelet inhibitory receptor G6b)
- MYB (MYB proto-oncogene, transcription factor)
- MYBL1 (MYB proto-oncogene like 1)
- NCOA3 (nuclear receptor coactivator 3)
- NFKB2 (nuclear factor kappa B subunit 2)
- NKX2-3 (NK2 homeobox 3)
- NLRP3 (NLR family pyrin domain containing 3)
- PCSK1 (proprotein convertase subtilisin/kexin type 1)
- PFDN1 (prefoldin subunit 1)
- PGM3 (phosphoglucomutase 3)
- PRDX2 (peroxiredoxin 2)
- PRF1 (perforin 1)
- PRKAG1 (protein kinase AMP-activated non-catalytic subunit gamma 1)
- PTPN2 (protein tyrosine phosphatase non-receptor type 2)
- PTPRC (protein tyrosine phosphatase receptor type C)
- RASA3 (RAS p21 protein activator 3)
- RASSF2 (Ras association domain family member 2)
- RASSF5 (Ras association domain family member 5)
- RBL1 (RB transcriptional corepressor like 1)
- RELB (RELB proto-oncogene, NF-kB subunit)
- RIPK1 (receptor interacting serine/threonine kinase 1)
- SELL (selectin L)
- SH3BP2 (SH3 domain binding protein 2)
- SLC4A4 (solute carrier family 4 member 4)
- SOCS1 (suppressor of cytokine signaling 1)
- SOS1 (SOS Ras/Rac guanine nucleotide exchange factor 1)
- SPI1 (Spi-1 proto-oncogene)
- SPTB (spectrin beta, erythrocytic)
- STEAP3 (STEAP3 metalloreductase)
- STIM1 (stromal interaction molecule 1)
- TCIRG1 (T cell immune regulator 1, ATPase H+ transporting V0 subunit a3)
- TNF (tumor necrosis factor)
- TNIP1 (TNFAIP3 interacting protein 1)
- TP53 (tumor protein p53)
- TPP2 (tripeptidyl peptidase 2)
- TRIB1 (tribbles pseudokinase 1)
- TTC7A (tetratricopeptide repeat domain 7A)
- UROS (uroporphyrinogen III synthase)
- VHL (von Hippel-Lindau tumor suppressor)
- ZFPM1 (zinc finger protein, FOG family member 1)
